Organism: Homo sapiens
Source: Harmonizome dataset DisGeNET Gene-Disease Associations
Set type: disease
Association: gene-disease associations curated from genetic association studies
Measurement: genetic association by data aggregation from genome-wide association and other genetic association studies

Genes (43):
- AP1S3 (adaptor related protein complex 1 subunit sigma 3)
- APOE (apolipoprotein E)
- ATG16L1 (autophagy related 16 like 1)
- CAMP (cathelicidin antimicrobial peptide)
- CARD14 (caspase recruitment domain family member 14)
- CCR6 (C-C motif chemokine receptor 6)
- CDK9 (cyclin dependent kinase 9)
- CFB (complement factor B)
- CRP (C-reactive protein)
- CXCL1 (C-X-C motif chemokine ligand 1)
- CXCL8 (C-X-C motif chemokine ligand 8)
- CXCR2 (C-X-C motif chemokine receptor 2)
- DSP (desmoplakin)
- FGFR3 (fibroblast growth factor receptor 3)
- HLA-A (major histocompatibility complex, class I, A)
- HLA-C (major histocompatibility complex, class I, C)
- HLA-DQB1 (major histocompatibility complex, class II, DQ beta 1)
- IFNG (interferon gamma)
- IL17A (interleukin 17A)
- IL17RA (interleukin 17 receptor A)
- IL19 (interleukin 19)
- IL1A (interleukin 1 alpha)
- IL1B (interleukin 1 beta)
- IL1RN (interleukin 1 receptor antagonist)
- IL20 (interleukin 20)
- IL22 (interleukin 22)
- IL23A (interleukin 23 subunit alpha)
- IL24 (interleukin 24)
- IL36R (interleukin 36 receptor)
- IL36RN (interleukin 36 receptor antagonist)
- IL37 (interleukin 37)
- IL6 (interleukin 6)
- LTA (lymphotoxin alpha)
- MMEL1 (membrane metalloendopeptidase like 1)
- NLRP1 (NLR family pyrin domain containing 1)
- OLFM4 (olfactomedin 4)
- PIPOX (pipecolic acid and sarcosine oxidase)
- PLXNB1 (plexin B1)
- SELENOP (selenoprotein P)
- TLR4 (toll like receptor 4)
- TNF (tumor necrosis factor)
- TNFAIP3 (TNF alpha induced protein 3)
- TNIP1 (TNFAIP3 interacting protein 1)

Set: Generalized Pustular Psoriasis
Link: https://www.disgenet.org/browser/0/1/0/C0343055
